# nickel cation transmembrane transport

Organism: Bos taurus
Source: Gene Ontology annotations
Aspect: biological process
Evidence codes: IEA electronic annotation

The directed movement of nickel (Ni) cations across a membrane by means of some agent such as a transporter or pore.

Genes annotated directly (2):
- LOC112441543 (natural resistance-associated macrophage protein 2-like): involved in, IEA
- SLC11A2 (solute carrier family 11 member 2): involved in, IEA

Identifier: GO:0035444
Synonyms: nickel cation membrane transport
Parent terms: is a nickel cation transport; is a monoatomic cation transmembrane transport
